microRNA set: ZNF439
Species: Homo sapiens
Database: miEAA, NPInter mature

microRNAs (16):
hsa-miR-629-3p, hsa-miR-2355-5p, hsa-miR-2115-3p, hsa-miR-1304-5p, hsa-miR-485-3p, hsa-miR-125a-3p, hsa-miR-1264, hsa-miR-586, hsa-miR-433-3p, hsa-miR-188-3p, hsa-miR-199a-3p, hsa-miR-4302, hsa-miR-199b-3p, hsa-miR-3133, hsa-miR-526b-3p, hsa-miR-520f-3p
